negative regulation of IP-10 production (GO:0071659)
Homo sapiens, miEAA, GO Annotations mature

microRNAs (1):
- hsa-miR-34a-5p
